ASJ(WBbt:0005667)
Caenorhabditis elegans, WormEnrichr library Anatomic Associations WormBase 2018

Set type: genes associated with an anatomical structure

Genes (79):
- add-1 (Adducin-related protein 1;Class II aldolase/adducin N-terminal domain-containing protein)
- age-1 (Phosphatidylinositol 3-kinase age-1)
- amx-1 (Lysine-specific histone demethylase 1B homolog)
- arr-1 (Beta-arrestin arr-1)
- arrd-17 (Arrestin domain-containing protein 17)
- arrd-4 (Arrestin C-terminal-like domain-containing protein)
- C33A12.4 (TFIP11)
- C39D10.5 ('chromo' domain containing protein)
- cank-26 (Cilia- and flagella-associated protein 157)
- ceh-13 (Homeobox protein ceh-13)
- cho-1 (High-affinity choline transporter 1)
- clc-6 (Clc-like protein)
- clhm-1 (Calcium homeostasis modulator protein)
- cng-2 (Cyclic nucleotide-binding domain-containing protein)
- cog-1 (Homeobox domain-containing protein)
- daf-25 (Dauer abnormal formation protein 25)
- daf-28 (uncharacterized protein)
- daf-7 (Dauer larva development regulatory growth factor daf-7)
- dpy-14 (Nematode cuticle collagen N-terminal domain-containing protein)
- dyf-11 (TRAF3-interacting protein 1)
- dyf-2 (WD repeat-containing protein dyf-2)
- dyf-3 (Clusterin-associated protein 1 homolog)
- efn-2 (Ephrin RBD domain-containing protein)
- EGAP5.1 (Neuropeptide-Like Protein)
- egl-43 (Zinc finger protein egl-43)
- flp-21 (GLGPRPLRF-amide)
- gcy-12 (Receptor-type guanylate cyclase gcy-12)
- gcy-27 (Receptor-type guanylate cyclase gcy-27)
- gon-1 (A disintegrin and metalloproteinase with thrombospondin motifs gon-1;Peptidase M12B domain-containing protein)
- gpa-1 (Guanine nucleotide-binding protein alpha-1 subunit)
- gpa-10 (Guanine nucleotide-binding protein alpha-10 subunit)
- gpa-14 (Guanine nucleotide-binding protein alpha-14 subunit)
- gpa-9 (Guanine nucleotide-binding protein alpha-9 subunit)
- gpc-1 (Guanine nucleotide-binding protein subunit gamma)
- ift-81 (Intraflagellar transport protein 81 homolog)
- ins-1 (Insulin-like peptide INSL5)
- ins-3 (putative insulin-like peptide beta-type 3)
- ins-32 (INSulin related)
- ins-4 (putative insulin-like peptide beta-type 1)
- ins-6 (putative insulin-like peptide beta-type 5)
- ins-9 (INSulin related)
- jbts-14 (Transmembrane protein 237 homolog)
- K07C11.10 (BBSome-interacting protein 1)
- kin-29 (Serine/threonine-protein kinase kin-29)
- maph-9 (Protein maph-9)
- mapk-15 (Mitogen-activated protein kinase 15)
- memo-1 (Protein MEMO1;Protein memo-1 homolog)
- mks-5 (Protein fantom)
- ncam-1 (NCAM (neural cell adhesion molecule) homolog)
- nhr-67 (Nuclear hormone receptor family member nhr-67)
- nlp-3 (Neuropeptide-Like Protein)
- nphp-1 (Nephrocystin-1-like protein)
- nphp-4 (uncharacterized protein)
- npr-15 (Neuropeptide receptor 15)
- npr-5 (G-protein coupled receptors family 1 profile domain-containing protein)
- nssp-62 (Neuropeptide-Like Protein)
- odr-4 (Odorant response abnormal protein 4)
- odr-8 (Ufm1-specific protease)
- osm-3 (Osmotic avoidance abnormal protein 3)
- osm-9 (Ion transport domain-containing protein)
- peli-1 (Protein pellino)
- pnc-1 (nicotinamidase)
- R102.2 (DUF4440 domain-containing protein)
- rgs-3 (RGS domain-containing protein;Regulator of G-protein signaling rgs-3)
- selt-1.1 (Thioredoxin reductase-like selenoprotein T homolog selt-1.1)
- sptf-1 (Specificity protein transcription factor 1)
- sra-39 (Serpentine receptor class alpha-39)
- srh-10 (Serpentine Receptor, class H)
- ssu-1 (Sulfotransferase ssu-1)
- tax-2 (Cyclic nucleotide-binding domain-containing protein)
- tbb-4 (Tubulin beta-4 chain)
- tbx-2 (T-box protein 2)
- trx-1 (Thioredoxin-1)
- ttx-7 (Inositol monophosphatase ttx-7)
- tub-1 (Tubby protein homolog 1)
- unc-103 (Cyclic nucleotide-binding domain-containing protein;Potassium voltage-gated channel unc-103)
- unc-17 (Vesicular acetylcholine transporter unc-17)
- wrk-1 (Ig-like domain-containing protein)
- Y55D5A.1 (Mediator complex subunit 8)
